Organism: Drosophila melanogaster
Source: FlyEnrichr library GO Biological Process GeneRIF
Set type: genes linked to the term through PubMed papers that mention both

Genes (25):
CG30031, cnc, cort, DCP1, Diap2, Dronc, fs(1)h, Hph, Hsp70Aa, Hsp83, Keap1, lncRNA:Hsromega, mir-190, mtrm, Myc, pk, polo, puff, RYBP, scf, sima, Tak1, Tis11, Usp5, Vang

Set: regulation of proteasomal protein catabolic process (GO:0061136)
